Organism: Canis lupus familiaris
Source: Gene Ontology annotations
Aspect: biological process
Evidence codes: IEA electronic annotation

Genes annotated directly: involved in, IEA (5):
NT5C, NT5C1A, PNP, URAD, XDH

GO term: IMP catabolic process
The chemical reactions and pathways resulting in the breakdown of IMP, inosine monophosphate.
Identifier: GO:0006204
Synonyms: IMP breakdown; IMP catabolism; IMP degradation
Parent terms: is a purine ribonucleotide catabolic process; is a purine ribonucleoside monophosphate catabolic process; is a IMP metabolic process
